microRNA set: negative regulation of receptor recycling (GO:0001920)
Species: Homo sapiens
Database: miEAA, GO Annotations indirect mature

microRNAs (267):
hsa-miR-122-5p, hsa-miR-1303, hsa-miR-19b-3p, hsa-miR-1307-3p, hsa-miR-7106-5p, hsa-miR-4721, hsa-miR-450b-5p, hsa-miR-3174, hsa-miR-539-5p, hsa-miR-6764-5p, hsa-miR-21-5p, hsa-miR-181a-5p, hsa-miR-650, hsa-miR-27a-3p, hsa-miR-5586-3p, hsa-miR-5587-5p, hsa-miR-3667-3p, hsa-miR-548bb-3p, hsa-miR-5698, hsa-miR-6797-5p, hsa-miR-221-3p, hsa-miR-3135b, hsa-miR-30e-5p, hsa-miR-526b-3p, hsa-miR-197-5p,
hsa-miR-3605-5p, hsa-miR-30a-5p, hsa-miR-506-5p, hsa-miR-3150a-3p, hsa-miR-410-3p, hsa-miR-874-5p, hsa-miR-519b-3p, hsa-miR-1185-1-3p, hsa-miR-2276-3p, hsa-miR-4781-3p, hsa-miR-1229-5p, hsa-miR-6868-3p, hsa-miR-300, hsa-miR-3666, hsa-miR-3652, hsa-miR-6879-3p, hsa-miR-203b-3p, hsa-miR-3120-5p, hsa-miR-641, hsa-miR-6499-3p, hsa-miR-4666a-3p, hsa-miR-6875-5p, hsa-miR-181d-5p, hsa-miR-1247-3p, hsa-miR-511-3p,
hsa-miR-205-3p, hsa-miR-6811-5p, hsa-miR-4709-5p, hsa-miR-8053, hsa-miR-524-5p, hsa-miR-152-3p, hsa-miR-301b-3p, hsa-miR-7107-5p, hsa-miR-1249-5p, hsa-miR-2276-5p, hsa-miR-504-3p, hsa-miR-130b-3p, hsa-let-7b-5p, hsa-miR-6832-5p, hsa-miR-1912-3p, hsa-miR-181b-5p, hsa-miR-5688, hsa-miR-6074, hsa-miR-381-3p, hsa-miR-9-5p, hsa-miR-215-5p, hsa-miR-148a-3p, hsa-miR-645, hsa-miR-335-5p, hsa-miR-223-5p,
hsa-miR-6852-5p, hsa-miR-4778-5p, hsa-miR-3976, hsa-miR-6761-5p, hsa-miR-1237-3p, hsa-miR-6763-5p, hsa-miR-765, hsa-miR-744-3p, hsa-miR-548c-3p, hsa-miR-193b-5p, hsa-miR-7-1-3p, hsa-miR-222-3p, hsa-miR-5011-5p, hsa-miR-519a-3p, hsa-miR-518a-5p, hsa-miR-26b-3p, hsa-miR-6741-3p, hsa-miR-124-3p, hsa-miR-1972, hsa-miR-3612, hsa-miR-6765-3p, hsa-miR-4695-5p, hsa-miR-1915-3p, hsa-miR-4295, hsa-miR-3681-3p,
hsa-miR-520g-3p, hsa-miR-6716-5p, hsa-miR-1468-3p, hsa-miR-2277-3p, hsa-miR-17-3p, hsa-miR-744-5p, hsa-miR-193a-5p, hsa-let-7b-3p, hsa-miR-4423-5p, hsa-miR-3613-3p, hsa-miR-30c-5p, hsa-miR-483-5p, hsa-miR-605-5p, hsa-miR-5094, hsa-miR-4262, hsa-miR-548ac, hsa-miR-215-3p, hsa-miR-548g-5p, hsa-miR-4803, hsa-miR-140-5p, hsa-miR-1228-3p, hsa-miR-548aw, hsa-miR-6882-5p, hsa-miR-19a-3p, hsa-miR-1182,
hsa-miR-548z, hsa-miR-7851-3p, hsa-miR-20a-5p, hsa-miR-187-5p, hsa-miR-4286, hsa-miR-98-3p, hsa-miR-4778-3p, hsa-miR-6746-5p, hsa-miR-143-5p, hsa-miR-132-3p, hsa-miR-1295b-5p, hsa-miR-4691-3p, hsa-miR-367-5p, hsa-miR-3133, hsa-miR-548x-5p, hsa-miR-1304-3p, hsa-miR-6890-3p, hsa-miR-802, hsa-miR-30b-5p, hsa-miR-212-3p, hsa-miR-4708-3p, hsa-miR-6818-3p, hsa-miR-93-5p, hsa-miR-1283, hsa-miR-4700-5p,
hsa-miR-20b-5p, hsa-miR-6856-5p, hsa-miR-1277-5p, hsa-miR-4326, hsa-miR-1343-5p, hsa-miR-548aj-5p, hsa-miR-301a-3p, hsa-miR-548h-3p, hsa-miR-3155b, hsa-miR-6895-3p, hsa-miR-4301, hsa-miR-6131, hsa-miR-190a-3p, hsa-miR-548f-5p, hsa-miR-148b-3p, hsa-miR-3132, hsa-miR-520d-5p, hsa-miR-8089, hsa-miR-7-2-3p, hsa-miR-500b-3p, hsa-miR-181c-5p, hsa-miR-3175, hsa-miR-6741-5p, hsa-miR-6888-3p, hsa-miR-4681,
hsa-miR-1284, hsa-miR-7704, hsa-miR-1208, hsa-miR-484, hsa-miR-128-3p, hsa-miR-495-3p, hsa-miR-520h, hsa-miR-4638-5p, hsa-miR-6782-5p, hsa-miR-1185-2-3p, hsa-miR-6864-5p, hsa-miR-3155a, hsa-miR-1248, hsa-miR-216a-3p, hsa-miR-6801-5p, hsa-miR-939-5p, hsa-miR-6760-3p, hsa-miR-548b-3p, hsa-miR-6867-5p, hsa-miR-3663-5p, hsa-miR-6825-5p, hsa-miR-4284, hsa-miR-3942-3p, hsa-miR-548d-3p, hsa-miR-6758-5p,
hsa-miR-130a-3p, hsa-miR-4802-5p, hsa-miR-4428, hsa-miR-4716-5p, hsa-miR-6771-5p, hsa-miR-141-5p, hsa-miR-4652-3p, hsa-miR-6894-5p, hsa-miR-197-3p, hsa-let-7f-1-3p, hsa-miR-6734-3p, hsa-miR-4430, hsa-miR-299-5p, hsa-miR-192-5p, hsa-miR-454-3p, hsa-miR-449b-3p, hsa-miR-7845-5p, hsa-miR-6515-5p, hsa-miR-2392, hsa-miR-3913-3p, hsa-miR-4668-3p, hsa-miR-6843-3p, hsa-miR-4717-5p, hsa-miR-6776-5p, hsa-miR-4786-5p,
hsa-miR-3149, hsa-miR-4446-3p, hsa-miR-4539, hsa-miR-519c-3p, hsa-miR-593-3p, hsa-miR-92b-3p, hsa-miR-431-5p, hsa-miR-4442, hsa-let-7a-3p, hsa-miR-149-5p, hsa-miR-519d-3p, hsa-miR-4656, hsa-miR-27b-3p, hsa-miR-6742-3p, hsa-miR-6511b-5p, hsa-miR-6848-3p, hsa-miR-4279, hsa-miR-6845-3p, hsa-miR-3617-5p, hsa-miR-377-3p, hsa-miR-4743-3p, hsa-miR-302a-5p, hsa-miR-17-5p, hsa-miR-411-5p, hsa-miR-6501-5p,
hsa-miR-3121-3p, hsa-miR-6083, hsa-miR-378a-5p, hsa-miR-6873-5p, hsa-miR-759, hsa-miR-30d-5p, hsa-miR-92a-3p, hsa-miR-4667-5p, hsa-miR-527, hsa-let-7f-2-3p, hsa-miR-199a-5p, hsa-miR-4251, hsa-miR-3126-5p, hsa-miR-4795-5p, hsa-miR-106a-5p, hsa-miR-106b-5p, hsa-miR-6773-3p
